Organism: Homo sapiens
Source: GenCC gene-disease validity submissions

Genes (1):
- MSTO1 (misato mitochondrial distribution and morphology regulator 1): moderate (autosomal recessive, Ambry Genetics); strong (autosomal recessive, Labcorp Genetics (formerly Invitae)) PMID:28544275 PMID:28554942; definitive (autosomal recessive, Broad Center for Mendelian Genomics) PMID:28544275 PMID:28554942; limited (autosomal dominant, PanelApp Australia) PMID:28554942; 2 more

Disease: mitochondrial myopathy-cerebellar ataxia-pigmentary retinopathy syndrome
Identifier: MONDO:0044714
